Organism: Homo sapiens
Source: Enrichr library Orphanet Augmented 2021
Set type: genes associated with a disease
Resource: http://www.orphadata.org/

Genes (101):
- YAP1 (Yes1 associated transcriptional regulator)
- FAT4 (FAT atypical cadherin 4)
- LHFPL6 (LHFPL tetraspan subfamily member 6)
- CDH11 (cadherin 11)
- MPDZ (multiple PDZ domain crumbs cell polarity complex component)
- MMP2 (matrix metallopeptidase 2)
- IGFBP5 (insulin like growth factor binding protein 5)
- CHST3 (carbohydrate sulfotransferase 3)
- EML1 (EMAP like 1)
- COL11A1 (collagen type XI alpha 1 chain)
- PCDHGB7 (protocadherin gamma subfamily B, 7)
- FNDC4 (fibronectin type III domain containing 4)
- CACNA2D1 (calcium voltage-gated channel auxiliary subunit alpha2delta 1)
- DZIP1 (DAZ interacting zinc finger protein 1)
- NES (nestin)
- NUAK1 (NUAK family kinase 1)
- DST (dystonin)
- MAGI1 (membrane associated guanylate kinase, WW and PDZ domain containing 1)
- SLIT2 (slit guidance ligand 2)
- PTPN21 (protein tyrosine phosphatase non-receptor type 21)
- RND3 (Rho family GTPase 3)
- FLNC (filamin C)
- JCAD (junctional cadherin 5 associated)
- LARP6 (La ribonucleoprotein 6, translational regulator)
- TRPC4 (transient receptor potential cation channel subfamily C member 4)
- FBN1 (fibrillin 1)
- EDIL3 (EGF like and discoidin domains 3)
- LRIG3 (leucine rich repeats and immunoglobulin like domains 3)
- COL4A1 (collagen type IV alpha 1 chain)
- CCN1 (cellular communication network factor 1)
- NCKAP1 (NCK associated protein 1)
- PRICKLE2 (prickle planar cell polarity protein 2)
- TJP1 (tight junction protein 1)
- COL16A1 (collagen type XVI alpha 1 chain)
- GLI3 (GLI family zinc finger 3)
- SH3D19 (SH3 domain containing 19)
- AMOTL2 (angiomotin like 2)
- EFEMP1 (EGF-like fibulin extracellular matrix protein 1)
- FIBIN (fin bud initiation factor homolog)
- TCEAL7 (transcription elongation factor A like 7)
- CALD1 (caldesmon 1)
- FGF2 (fibroblast growth factor 2)
- EDNRA (endothelin receptor type A)
- LRCH2 (leucine rich repeats and calponin homology domain containing 2)
- COL3A1 (collagen type III alpha 1 chain)
- GJA1 (gap junction protein alpha 1)
- ID4 (inhibitor of DNA binding 4)
- TMEM47 (transmembrane protein 47)
- COL4A5 (collagen type IV alpha 5 chain)
- LIFR (LIF receptor subunit alpha)
- FSTL1 (follistatin like 1)
- COL1A2 (collagen type I alpha 2 chain)
- PARVA (parvin alpha)
- BGN (biglycan)
- PRKG1 (protein kinase cGMP-dependent 1)
- ZNF423 (zinc finger protein 423)
- SMARCA1 (SNF2 related chromatin remodeling ATPase 1)
- COL5A1 (collagen type V alpha 1 chain)
- FBXL7 (F-box and leucine rich repeat protein 7)
- PRRX1 (paired related homeobox 1)
- SCARA3 (scavenger receptor class A member 3)
- DPYSL3 (dihydropyrimidinase like 3)
- SULF1 (sulfatase 1)
- GLI2 (GLI family zinc finger 2)
- PTPRG (protein tyrosine phosphatase receptor type G)
- ADGRL2 (adhesion G protein-coupled receptor L2)
- PTN (pleiotrophin)
- FBLN1 (fibulin 1)
- MID1 (midline 1)
- FIGN (fidgetin, microtubule severing factor)
- ADAMTS12 (ADAM metallopeptidase with thrombospondin type 1 motif 12)
- COL4A2 (collagen type IV alpha 2 chain)
- ANGPTL2 (angiopoietin like 2)
- FERMT2 (FERM domain containing kindlin 2)
- CCN2 (cellular communication network factor 2)
- MAP1B (microtubule associated protein 1B)
- PAMR1 (peptidase domain containing associated with muscle regeneration 1)
- FN1 (fibronectin 1)
- ENAH (ENAH actin regulator)
- PCDH18 (protocadherin 18)
- HTRA1 (HtrA serine peptidase 1)
- NTM (neurotrimin)
- ANTXR1 (ANTXR cell adhesion molecule 1)
- GNG12 (G protein subunit gamma 12)
- CNN3 (calponin 3)
- COL12A1 (collagen type XII alpha 1 chain)
- PHLDB1 (pleckstrin homology like domain family B member 1)
- DKK3 (dickkopf Wnt signaling pathway inhibitor 3)
- LRP4 (LDL receptor related protein 4)
- TENM3 (teneurin transmembrane protein 3)
- PLS3 (plastin 3)
- SLC16A2 (solute carrier family 16 member 2)
- RBFOX2 (RNA binding fox-1 homolog 2)
- LAMB1 (laminin subunit beta 1)
- TEAD1 (TEA domain transcription factor 1)
- KIRREL1 (kirre like nephrin family adhesion molecule 1)
- COL5A2 (collagen type V alpha 2 chain)
- POSTN (periostin)
- THY1 (Thy-1 cell surface antigen)
- SFRP1 (secreted frizzled related protein 1)
- BOC (BOC cell adhesion associated, oncogene regulated)

Gene list: Oculodentodigital dysplasia ORPHA:2710
